Gene list: Syndromic X-linked intellectual disability due to JARID1C mutation ORPHA:85279
Species: Homo sapiens
Database: Enrichr library Orphanet Augmented 2021
Set type: genes associated with a disease
Resource: http://www.orphadata.org/

Genes (101):
- SMG5 (SMG5 nonsense mediated mRNA decay factor)
- CEP131 (centrosomal protein 131)
- ZNF598 (zinc finger protein 598, E3 ubiquitin ligase)
- KDM5C (lysine demethylase 5C)
- WIZ (WIZ zinc finger)
- RBM10 (RNA binding motif protein 10)
- NEURL4 (neuralized E3 ubiquitin protein ligase 4)
- CICP14 (capicua transcriptional repressor pseudogene 14)
- REXO1 (RNA exonuclease 1 homolog)
- TRIM28 (tripartite motif containing 28)
- PRRC2B (proline rich coiled-coil 2B)
- ANO8 (anoctamin 8)
- SCAF1 (SR-related CTD associated factor 1)
- SETD1A (SET domain containing 1A, histone lysine methyltransferase)
- PCNX3 (pecanex 3)
- RPTOR (regulatory associated protein of MTOR complex 1)
- KMT2D (lysine methyltransferase 2D)
- MTOR (mechanistic target of rapamycin kinase)
- PRR12 (proline rich 12)
- KHSRP (KH-type splicing regulatory protein)
- PTPN23 (protein tyrosine phosphatase non-receptor type 23)
- PRPF19 (pre-mRNA processing factor 19)
- ANAPC2 (anaphase promoting complex subunit 2)
- HMGXB3 (HMG-box containing 3)
- NACC1 (nucleus accumbens associated 1)
- KMT2B (lysine methyltransferase 2B)
- ABL1 (ABL proto-oncogene 1, non-receptor tyrosine kinase)
- INTS1 (integrator complex subunit 1)
- GTF3C1 (general transcription factor IIIC subunit 1)
- DCAF15 (DDB1 and CUL4 associated factor 15)
- SBF1 (SET binding factor 1)
- TSC2 (TSC complex subunit 2)
- EEF2 (eukaryotic translation elongation factor 2)
- SCRIB (scribble planar cell polarity protein)
- ERF (ETS2 repressor factor)
- HCFC1 (host cell factor C1)
- ACIN1 (apoptotic chromatin condensation inducer 1)
- ZNF282 (zinc finger protein 282)
- CLUH (CLUH binding protein of NUMT mRNA)
- SNRNP70 (small nuclear ribonucleoprotein U1 subunit 70)
- ARFGAP1 (ARF GTPase activating protein 1)
- MLLT1 (MLLT1 super elongation complex subunit)
- MED12 (mediator complex subunit 12)
- HUWE1 (HECT, UBA and WWE domain containing E3 ubiquitin protein ligase 1)
- XRCC3 (X-ray repair cross complementing 3)
- PKD1P1 (polycystin 1, transient receptor potential channel interacting pseudogene 1)
- CNOT3 (CCR4-NOT transcription complex subunit 3)
- SENP3 (SUMO specific peptidase 3)
- LLGL1 (LLGL scribble cell polarity complex component 1)
- GCN1 (GCN1 activator of EIF2AK4)
- DGCR8 (DGCR8 microprocessor complex subunit)
- CCAR2 (cell cycle and apoptosis regulator 2)
- UPF1 (UPF1 RNA helicase and ATPase)
- SEC16A (SEC16 homolog A, endoplasmic reticulum export factor)
- ZBTB12 (zinc finger and BTB domain containing 12)
- SUPT6H (SPT6 homolog, histone chaperone and transcription elongation factor)
- TAOK2 (TAO kinase 2)
- BAHD1 (bromo adjacent homology domain containing 1)
- QSOX2 (quiescin sulfhydryl oxidase 2)
- LDB1 (LIM domain binding 1)
- BAG6 (BAG cochaperone 6)
- CARM1 (coactivator associated arginine methyltransferase 1)
- EDC4 (enhancer of mRNA decapping 4)
- ATXN2L (ataxin 2 like)
- DVL1 (dishevelled segment polarity protein 1)
- CIC (capicua transcriptional repressor)
- TRRAP (transformation/transcription domain associated protein)
- UBA1 (ubiquitin like modifier activating enzyme 1)
- USP19 (ubiquitin specific peptidase 19)
- ANKRD52 (ankyrin repeat domain 52)
- ZC3H7B (zinc finger CCCH-type containing 7B)
- PRRC2A (proline rich coiled-coil 2A)
- ZNF512B (zinc finger protein 512B)
- PHRF1 (PHD and ring finger domains 1)
- ZNF687 (zinc finger protein 687)
- INCENP (inner centromere protein)
- EIF4G1 (eukaryotic translation initiation factor 4 gamma 1)
- FASN (fatty acid synthase)
- CDK16 (cyclin dependent kinase 16)
- AP3D1 (adaptor related protein complex 3 subunit delta 1)
- MCM3AP (minichromosome maintenance complex component 3 associated protein)
- LENG8 (leukocyte receptor cluster member 8)
- CAPN15 (calpain 15)
- CABIN1 (calcineurin binding protein 1)
- DOT1L (DOT1 like histone lysine methyltransferase)
- ZNF646 (zinc finger protein 646)
- SMARCD1 (SWI/SNF related BAF chromatin remodeling complex subunit D1)
- SH2B1 (SH2B adaptor protein 1)
- CRAMP1 (cramped chromatin regulator 1)
- SNAPC4 (small nuclear RNA activating complex polypeptide 4)
- U2AF2 (U2 small nuclear RNA auxiliary factor 2)
- RAVER1 (ribonucleoprotein, PTB binding 1)
- FBXL19 (F-box and leucine rich repeat protein 19)
- NOP9 (NOP9 nucleolar protein)
- LSM14B (LSM family member 14B)
- MTA1 (metastasis associated 1)
- MAML1 (mastermind like transcriptional coactivator 1)
- INPP5E (inositol polyphosphate-5-phosphatase E)
- ZNF777 (zinc finger protein 777)
- CPSF1 (cleavage and polyadenylation specific factor 1)
- INPPL1 (inositol polyphosphate phosphatase like 1)
